Disease: 5p13 microduplication syndrome
Species: Homo sapiens
Database: Orphanet rare diseases and associated genes
Description: A rare partial autosomal trisomy/tetrasomy characterized by global developmental delay, intellectual disability, autistic behavior, muscular hypotonia, macrocephaly and facial dysmorphism (frontal bossing, short palpebral fissures, low set, dysplastic ears, short or shallow philtrum, high arched or narrow palate, micrognathia). Other associated clinical features include sleep disturbances, seizures, aplasia/hypoplasia of the corpus callosum, skeletal abnormalities (large hands and feet, long fingers and toes, talipes).
Identifier: ORPHA:329802
Parent terms: is a Partial duplication/triplication of the short arm of chromosome 5 syndrome; is a Multiple congenital anomalies/dysmorphic syndrome-intellectual disability; is a Genetic multiple congenital anomalies/dysmorphic syndrome-intellectual disability

Associated genes (1):
- NIPBL (NIPBL cohesin loading factor): role in the phenotype, PMID:23085304
